Snow Mountain virus viral protein 1 (gene: ORF2)
Homo sapiens, Enrichr library Virus-Host PPI P-HIPSTer 2020

Set type: human proteins that interact, or are predicted to interact, with a virus or viral protein
Resource: http://phipster.org/

Genes (35):
- AP2A1 (adaptor related protein complex 2 subunit alpha 1)
- APP (amyloid beta precursor protein)
- ATM (ATM serine/threonine kinase)
- B2M (beta-2-microglobulin)
- BAG3 (BAG cochaperone 3)
- BRCA1 (BRCA1 DNA repair associated)
- CALR (calreticulin)
- CSNK2A1 (casein kinase 2 alpha 1)
- EGFR (epidermal growth factor receptor)
- ENO1 (enolase 1)
- EP300 (EP300 lysine acetyltransferase)
- FN1 (fibronectin 1)
- FYN (FYN proto-oncogene, Src family tyrosine kinase)
- GAPDH (glyceraldehyde-3-phosphate dehydrogenase)
- GRB2 (growth factor receptor bound protein 2)
- HLA-DMA (major histocompatibility complex, class II, DM alpha)
- ITGA4 (integrin subunit alpha 4)
- NEDD8 (NEDD8 ubiquitin like modifier)
- NFKB1 (nuclear factor kappa B subunit 1)
- NPM1 (nucleophosmin 1)
- PSMD4 (proteasome 26S subunit ubiquitin receptor, non-ATPase 4)
- SFN (stratifin)
- SRC (SRC proto-oncogene, non-receptor tyrosine kinase)
- STAT1 (signal transducer and activator of transcription 1)
- STAT3 (signal transducer and activator of transcription 3)
- SUMO2 (small ubiquitin like modifier 2)
- TERF1 (telomeric repeat binding factor 1)
- TERF2 (telomeric repeat binding factor 2)
- VCAM1 (vascular cell adhesion molecule 1)
- YWHAB (tyrosine 3-monooxygenase/tryptophan 5-monooxygenase activation protein beta)
- YWHAE (tyrosine 3-monooxygenase/tryptophan 5-monooxygenase activation protein epsilon)
- YWHAG (tyrosine 3-monooxygenase/tryptophan 5-monooxygenase activation protein gamma)
- YWHAH (tyrosine 3-monooxygenase/tryptophan 5-monooxygenase activation protein eta)
- YWHAQ (tyrosine 3-monooxygenase/tryptophan 5-monooxygenase activation protein theta)
- YWHAZ (tyrosine 3-monooxygenase/tryptophan 5-monooxygenase activation protein zeta)
